PMC1297640__F1
Homo sapiens, Harmonizome dataset PFOCR Pathway Figure Associations 2023

Systems and molecular complexity in glycobiology (Pathway Figure Optical Character Recognition, )

Study: PMC1297640
Link: https://pfocr.wikipathways.org/figures/PMC1297640__F1.html
Set type: pathway

Genes (15):
- CD34 (CD34 molecule)
- FCSK (fucose kinase)
- FPGT (fucose-1-phosphate guanylyltransferase)
- GAL (galanin and GMAP prepropeptide)
- GALE (UDP-galactose-4-epimerase)
- GALM (galactose mutarotase)
- GALT (galactose-1-phosphate uridylyltransferase)
- GCK (glucokinase)
- GFPT1 (glutamine--fructose-6-phosphate transaminase 1)
- GMPPA (GDP-mannose pyrophosphorylase A)
- GNE (glucosamine (UDP-N-acetyl)-2-epimerase/N-acetylmannosamine kinase)
- GPI (glucose-6-phosphate isomerase)
- KY (kyphoscoliosis peptidase)
- MPI (mannose phosphate isomerase)
- NAGK (N-acetylglucosamine kinase)
